Organism: Danio rerio
Source: ZFIN single-gene phenotypes, by affected structure or process
Aspect: zebrafish anatomy

Genes whose perturbation gives this phenotype (5):
- aldh1a2 (aldehyde dehydrogenase 1 family, member A2): (fused with somite 2) aldh1a2<i26/i26> ZDB-PUB-011002-4
- chrd (chordin): (decreased size) chrd<tm84/tm84> ZDB-PUB-970210-8; (decreased size) chrd<tt250/tt250> ZDB-PUB-970210-8
- fn1a (fibronectin 1a): (morphology) s843Tg + MO3-fn1a ZDB-PUB-120905-5
- her1 (hairy-related 1): (somite border amorphous) her1<hu2124/hu2124> ZDB-PUB-120702-50
- stat3 (signal transducer and activator of transcription 3 (acute-phase response factor)): (lateral region has fewer parts of type notochord cell) stat3<stl27/stl27> ZDB-PUB-170222-3; (lateral region has fewer parts of type notochord cell) stat3<stl27> ZDB-PUB-170222-3

Phenotype: somite 1
Anteriormost undifferentiated mesodermal component of early trunk segment or metamere, derived from paraxial mesoderm; forms the myotome, sclerotome and perhaps dermatome.
Identifier: ZFA:0000072
Parent terms: is a somite
